Organism: Homo sapiens
Source: Enrichr library PFOCR Pathways 2023
Set type: genes read from a pathway figure of a published paper
Resource: https://pfocr.wikipathways.org/

Genes (22):
- CYP21A2 (cytochrome P450 family 21 subfamily A member 2)
- CYP11A1 (cytochrome P450 family 11 subfamily A member 1)
- SULT2A1 (sulfotransferase family 2A member 1)
- HSD17B2 (hydroxysteroid 17-beta dehydrogenase 2)
- SULT2A4
- HSD11B1 (hydroxysteroid 11-beta dehydrogenase 1)
- CYP17A1 (cytochrome P450 family 17 subfamily A member 1)
- SULT2A6
- SULT2A5
- HSD11B2 (hydroxysteroid 11-beta dehydrogenase 2)
- HSD17B3 (hydroxysteroid 17-beta dehydrogenase 3)
- CYP21A1
- AKR1C3 (aldo-keto reductase family 1 member C3)
- CYP11B2 (cytochrome P450 family 11 subfamily B member 2)
- HSD3B1 (hydroxy-delta-5-steroid dehydrogenase, 3 beta- and steroid delta-isomerase 1)
- AKR1C18
- SRD5A1 (steroid 5 alpha-reductase 1)
- HSD3B2 (hydroxy-delta-5-steroid dehydrogenase, 3 beta- and steroid delta-isomerase 2)
- CYP11B1 (cytochrome P450 family 11 subfamily B member 1)
- POR (cytochrome p450 oxidoreductase)
- PAPSS2 (3'-phosphoadenosine 5'-phosphosulfate synthase 2)
- STAR (steroidogenic acute regulatory protein)

Set: PMC6858476 F1
Study: PMC6858476
